# Juvenile primary lateral sclerosis

Organism: Homo sapiens
Source: Orphanet rare diseases and associated genes

A very rare motor neuron disease characterized by progressive upper motor neuron dysfunction leading to loss of the ability to walk with wheelchair dependence, and subsequently, loss of motor speech production.

Associated genes (2):
- ALS2 (alsin Rho guanine nucleotide exchange factor ALS2): disease-causing germline mutation(s), PMID:19122027
- ERLIN2 (ER lipid raft associated 2): disease-causing germline mutation(s) (loss of function), PMID:23109145

Identifier: ORPHA:247604
Parent terms: is a Genetic motor neuron disease
